# negative regulation of trophoblast cell migration

Organism: Homo sapiens
Source: Gene Ontology annotations
Aspect: biological process
Evidence codes: IDA direct assay; IMP mutant phenotype

Any process that stops, prevents or reduces the frequency, rate or extent of trophoblast cell migration.

Genes annotated directly (8):
- NODAL (nodal growth differentiation factor): involved in, IDA PMID:21356369
- ACVR1C (activin A receptor type 1C): involved in, IDA PMID:21356369
- GJA1 (gap junction protein alpha 1): involved in, IMP (occurs in trophoblast) PMID:30599359
- MIR16-1 (microRNA 16-1): acts upstream of, IMP PMID:23083510
- CALR (calreticulin): involved in, IMP PMID:22377355
- MIR15B (microRNA 15b): involved in, IDA PMID:27208409
- TIMP1 (TIMP metallopeptidase inhibitor 1): involved in, IMP PMID:21356369
- ARHGDIB (Rho GDP dissociation inhibitor beta): involved in, IDA PMID:24554735

Identifier: GO:1901164
Synonyms: down regulation of trophoblast cell migration; down-regulation of trophoblast cell migration; downregulation of trophoblast cell migration
Parent terms: is a negative regulation of cell migration; is a negative regulation of multicellular organismal process; is a regulation of trophoblast cell migration; is a negative regulation of reproductive process
Regulates: negatively regulates trophoblast cell migration
